# Progenitor cell, Peripheral blood

Organism: Homo sapiens
Source: CellMarker 2.0
Tissue: Peripheral blood
Condition: normal

Marker genes (9):
- IL-3R: experiment (PMID 31961825)
- CD34 (CD34 molecule): experiment (PMID 31961825, 32735845, 34079548, 34083792, 35172892)
- ITGA4 (integrin subunit alpha 4): experiment (PMID 34083792)
- GYPA (glycophorin A (MNS blood group)): reported as GPA; experiment (PMID 31961825)
- ITGA6 (integrin subunit alpha 6): reported as CD49f; experiment (PMID 34079548)
- CD36 (CD36 molecule (CD36 blood group)): experiment (PMID 31961825)
- CD38 (CD38 molecule): experiment (PMID 35172892)
- PROM1 (prominin 1): reported as CD133; experiment (PMID 34079548)
- KIT (KIT proto-oncogene, receptor tyrosine kinase): reported as CD117; experiment (PMID 32735845)

Cell Ontology: CL:0011026
Papers: Steroid resistance in Diamond Blackfan anemia associates with p57Kip2 dysregulation in erythroid progenitors. The Journal of clinical investigation 2020 (PMID 31961825) | Differential IRF8 Transcription Factor Requirement Defines Two Pathways of Dendritic Cell Development in Humans. Immunity 2020 (PMID 32735845) | The Role of Inflammation and Immune Activation on Circulating Endothelial Progenitor Cells in Chronic HIV Infection. Frontiers in immunology 2021 (PMID 34079548) | Scalable, multimodal profiling of chromatin accessibility, gene expression and protein levels in single cells. Nature biotechnology 2021 (PMID 34083792) | Integrating single-cell sequencing data with GWAS summary statistics reveals CD16+monocytes and memory CD8+T cells involved in severe COVID-19. Genome medicine 2022 (PMID 35172892)
